Organism: Candidozyma auris
Source: Gene Ontology annotations
Aspect: biological process
Evidence codes: IEA electronic annotation

Genes annotated directly (3):
- B9J08_002815: acts upstream of or within, IEA
- CJI97_002683: acts upstream of or within, IEA
- CJI97_004574: acts upstream of or within, IEA

GO term: ammonium transmembrane transport
The process in which ammonium is transported across a membrane. Ammonium is the cation NH4+.
Identifier: GO:0072488
Synonyms: ammonium membrane transport
Parent terms: is a transmembrane transport; is a nitrogen compound transport
